Relations of Homo sapiens GK2 in curated interaction databases, through Pathway Commons

GK2 interacts with GK (BioGRID) [PMID 33961781]; HSCB (IntAct/BioGRID) [PMID 28380382]; HSPA8 (IntAct/BioGRID) [PMID 28514442]; MLH1 (BioGRID) [PMID 33961781]; PLEKHA4 (BioGRID) [PMID 31091453]; SLAMF1 (BioGRID) [PMID 26186194, 33961781]; UGP2 (BioGRID) [PMID 26344197].